Organism: Mus musculus
Source: RegNetwork

Targets (9):
- Irf4 (interferon regulatory factor 4)
- Junb (jun B proto-oncogene, AP-1 transcription factor subunit)
- Il10 (interleukin 10)
- Il12rb1 (interleukin 12 receptor, beta 1)
- Il21 (interleukin 21)
- Rorc (RAR-related orphan receptor gamma)
- Il17a (interleukin 17A)
- Il1r1 (interleukin 1 receptor, type I)
- Il17f (interleukin 17F)

Regulator: Batf (basic leucine zipper transcription factor, ATF-like)
